Organism: Mus musculus
Source: miEAA, GO Annotations indirect mature

microRNAs (10):
- mmu-miR-1199-5p
- mmu-miR-130a-3p
- mmu-miR-142a-3p
- mmu-miR-149-5p
- mmu-miR-1896
- mmu-miR-1934-5p
- mmu-miR-24-3p
- mmu-miR-301b-3p
- mmu-miR-30e-5p
- mmu-miR-425-5p

microRNA set: oncostatin-M receptor complex (GO:0005900)
